poly(ADP-ribose) glycohydrolase activity
Xenopus laevis, Gene Ontology annotations

Catalysis of the hydrolysis of poly(ADP-ribose) at glycosidic (1''-2') linkage of ribose-ribose bond to produce free ADP-ribose.

Identifier: GO:0004649
Parent terms: is a hydrolase activity, hydrolyzing O-glycosyl compounds
Aspect: molecular function
Evidence codes: IEA electronic annotation

Genes annotated directly (3):
- adprs.L (ADP-ribosylserine hydrolase L homeolog): enables, IEA
- adprs.S (ADP-ribosylserine hydrolase S homeolog): enables, IEA
- parg.L (poly(ADP-ribose) glycohydrolase L homeolog): enables, IEA
